Organism: Homo sapiens
Source: Enrichr library Chromosome Location hg19
Set type: genes lying in a chromosome band
Resource: http://hgdownload.cse.ucsc.edu/downloads.html

Genes (1087):
CNTNAP3, GOLGA2, CDC37L1, LOC101448202, ANP32B, SPACA9, SH3GLB2, CTSV, PTBP3, PHPT1, ZNF484, EXOSC3, SPIN1, DNLZ, NSMF, SNORD141A, ECM2, COL5A1-AS1, COL5A1, MIR876, RIGI, LOC100133077, GCNT1, SNORD36C, RPL7A,
MIR6852, AGTPBP1, PRUNE2, LINC01613, ATP8B5P, TRPM3, TUBBP5, ANXA1, LOC105379450, FGF7P3, PTGR1, PALM2AKAP2, FAM157B, FOXB2, MIR7150, ECPAS, SNORD90, MIR4475, PTPRD-DT, IL11RA, MIR4668, TJP2, NIBAN2, LNCEGFL7OS, SPATA31C2,
MIR3621, RAPGEF1, FOXD4L3, MLLT3, CD72, LINC00587, RPS6, KIF12, RPSAP9, MIR101-2, TNC, SLC25A25, SNORD62A, KLF4, LINC01508, LOC101927954, NR4A3, ABHD17B, LOC105376194, IFNA13, IFNA17, MIR181A2, CACFD1, PKN3, XLOC_007697,
LCN10, S1PR3, SURF6, OR1K1, MAMDC4, MIR3911, KCNT1, C9orf43, PTENP1, DENND1A, PBX3, DMRT2, EPB41L4B, LCN6, ANXA2P2, FKTN, OSTF1, LINC01451, NCBP1, MIR1302-2, BRD3, PLPP7, INSL6, MIR1302-9, IFNA14,
TDRD7, PGAP4, TGFBR1, KYAT1, PTAR1, LOC642943, MIR3689E, FOXD4L5, WDR38, MIR3689A, TMEM215, TRAF2, OR13J1, SLC24A2, C9orf153, PCSK5, HACD4, LRRC8A, COL27A1, IFNE, ALDOB, IFT74-AS1, RECK, BNC2, LOC100506100,
SUSD3, ORM2, PGM5-AS1, PTGES, LOC101929583, LCN1, STOML2, SPATA31A5, PRKACG, PRDM12, COL15A1, MIR3689C, TMOD1, IFNK, LINC01507, LOC158434, MIR3074, CTSL3P, HEMGN, SEMA4D, TMC1, RGP1, ZNG1E, GLT6D1, ADAMTSL2,
ZFP37, LOC51145, TMEM38B, MED22, MIR3152, OR2S2, ANKRD20A2P, LINC00092, DMRT3, ZBTB6, DMRT1, TAF1L, ZFAND5, RNF208, GOLGA1, TOR1B, LINC00474, PSMD5, MIR2861, TMEM210, NDUFA8, BARX1-DT, FAM163B, PCA3, LINC01474,
ZNG1A, EEIG1, MIR4540, CCIN, SNORD36A, RMI1, GPR107, HSPA5, MIR3153, ALG2, SNORD62B, DELEC1, UBAP1, CEMIP2, SPAAR, CRB2, FIBCD1, LURAP1L, GTF3C5, VPS13A-AS1, PLIN2, NUP188, KIF27, SLC46A2, SNORA17B,
CTSLP8, VLDLR, PUM3, FAM95B1, AGPAT2, LOC102725126, CNTNAP3P2, ANKRD20A1, QSOX2, OR5C1, LOC642929, AIF1L, CER1, LOC101928775, NALT1, TESK1, UHRF2, AK1, LOC101928438, CDKN2B-AS1, FRRS1L, OR1J4, ZMYND19, CHMP5, RCL1,
MIR548AU, IER5L, LINC01189, MIR3927, SHOC1, RORB-AS1, SPINK4, APTX, BAAT, PHYHD1, TRIM32, MIR4673, CA9, PAXX, FOCAD, DKFZP434A062, OR13D1, FRMD3, UGCG, FAM219A, PTGES2, MIR2278, DENND4C, MIR3689F, IFNA4,
DNAJB5-DT, SLC31A1, SEC61B, PIP5K1B, BANCR, GLIS3-AS1, SMC5-DT, MIR1299, ACO1, CIMIP2B, EDF1, QNG1, SURF1, LHX2, LOC105375972, C9orf50, IZUMO3, SLC28A3, SPAG8, VAV2, PLPPR1, SPATA31A1, PTCH1, MIR6854, HRCT1,
FAM201A, RNU6ATAC, PIERCE1, LOC102724580, PCAT7, SNX30, EXD3, TEX48, CCL27, FAM74A4, DPP7, LCN15, PTPRD-AS1, LOC389705, SMARCA2, LOC101928797, TTLL11, MIR6856, SEC16A, OMD, DOLK, GFI1B, CNTNAP3B, STKLD1, FGD3,
FAM95C, CNTFR-AS1, ZNF658, ZNF618, TSC1, SNORA70C, MAMDC2, ZER1, OLFML2A, TPM2, IARS1, ANGPTL2, RGS3, RRAGA, MIR4674, GNG10, MIR4670, STPG3-AS1, CFAP77, ZNF79, PAEP, MIR4477A, SNORD121A, OR13F1, ASB6,
IFNA7, TLE1, KLHL9, DDX11L5, ASS1, PSMB7, LRRC19, ANKRD19P, KDM4C, OR2K2, LINC01505, LOC101927358, CELP, FCN2, LOC101929563, RFK, GAS1, MIR204, LMX1B, PDCL, MIR199B, TRMT10B, LOC101928932, ZNF883, ENTREP1,
MIRLET7F1, LINC01242, RPP25L, MOB3B, ENTPD2, NELFB, NFX1, ZBTB43, SNAPC3, SUGT1P1, ZBTB26, OR13C2, FUBP3, GALT, FCN1, HSDL2, LPAR1, TBC1D2, SH2D3C, ELP1, LCN9, SPATA31F1, MPDZ, PTPRD, ARHGEF39,
ACTL7A, KLF9, LOC392364, SMC5, NTMT1, CDKN2B, NUDT2, ATP6V1G1, MIR6855, SNORA65, INVS, C9orf78, EGFL7, ARPC5L, SWI5, ABCA2, MIR4476, GSN, FAM74A7, TEX10, MEGF9, ZNF782, FREM1, RFX3-DT, SPATA31D4,
PHF24, APBA1, BRD10, CERCAM, C5, MIR4289, SPATA31A7, CYLC2, LINC00475, CIMIP2A, MSANTD3-TMEFF1, BMS1P14, IPPK, CNTLN, PRXL2C, HMCN2, PTPDC1, STX17-AS1, SLC71A3P, MIR6851, SARDH, LOC554249, FOXD4, EQTN, CNTRL,
PABIR1, LOC100132781, RIC1, CFAP95, INPP5E, FPGS, NR6A1, LOC101928525, ST6GALNAC6, PPP6C, SNORD137, MELK, GBA2, TUT7, LINC02603, DCAF12, FBXW2, EXOSC2, GPR21, NIPSNAP3A, SECISBP2, RPL35, SNORA17A, MIR4672, LOC105376271,
CYSRT1, NPDC1, LOC105379252, OR1L1, SURF2, OR1L3, MIR8081, PGM5P2, CTNNAL1, SCARNA8, LOC100132249, PPP3R2, CDC26, ERCC6L2, LOC389765, LOC494127, LINC01243, BRINP1, MIR4669, CDC14B, FAM78A, BRD3OS, PLPP6, SPATA31D3, GRIN3A,
CAAP1, OR13C3, CFAP157, LCN8, LOC401554, ARRDC1, LOC158435, MIR3689D1, LINC00484, PNPLA7, VLDLR-AS1, SYK, BARHL1, LOC100128593, LINC01231, MIR3689D2, TTF1, MLANA, MAN1B1-DT, NEK6, SNORA84, ANKRD20A4-ANKRD20A20P, STOM, TMEM250, LINC03041,
LOC101928381, TYRP1, OR13C4, RNF224, MTAP, UNQ6494, MIGA2, FBP2, MIR219B, AUH, AK8, FOXE1, LOC440173, MIR32, OGN, NOXA1, ANKRD18B, NTRK2, TOPORS, SNHG7, IFNA10, ALDH1B1, FAM120AOS, SPATA31F2P, ASTN2-AS1,
IGFBPL1, ZNF462, SPATA31D5P, GGTA1P, OR1N2, SPMIP6, GALNT12, MIR219A2, DNAJA1, FOXD4L4, LOC101927575, CDK5RAP2, NINJ1, MORN5, HSD17B3, MIR24-1, CFAP95-DT, MIR6853, FAM27C, NAA35, SNORD121B, LHX6, ZNG1F, GKAP1, NRON,
UNC13B, ZDHHC12, MAMDC2-AS1, NPR2, TTC16, RC3H2, LOC100507346, SHC3, CIZ1, DDX31, TRMO, DMRTA1, CUTALP, NOL6, CTSL, LHX3, NFIB, LOC105376114, TMEM252, CEL, DCAF10, IFT74, ZBTB5, LOC105376064, FANCC,
RABGAP1, LOC100133920, LOC100128076, SOHLH1, SPATA31E1, LOC105379807, SLC25A25-AS1, GLIS3, ADAMTS13, MIR4291, GTF3C4, TPRN, SPATA6L, IFNW1, FAM221B, LOC340512, OBP2A, SPATA31F3, TAL2, DBH-AS1, FSD1L, NFIL3, LOC441454, TRPM6, SURF4,
LINC00583, LOC286297, MAPKAP1, GAPVD1, AQP3, PRRX2, RNF38, PTPN3, FAM225B, ZNG1C, POLE3, SMC2-DT, SUSD1, FAM74A6, MIR548H3, DPH7, TLR4, MIR3689B, ELAVL2, IFNA1, MYMK, DOLPP1, LOC102723566, SPTAN1, ATOSB,
EBLN3P, LOC100129316, LINC02872, VPS13A, CLTA, PDCD1LG2, URM1, MIR455, LOC101929116, MVB12B, LOC101927502, FOCAD-AS1, SLC1A1, ASTN2, MIR31HG, WDR31, SPATA31C1, MIR601, HDHD3, POLR1E, ZDHHC21, RNF20, NXNL2, GNE, IFNA2,
MIR4474, SLC2A8, FAM74A1, FAM120A2P, SLC35D2, TLN1, POMT1, TLE4, LOC441455, ENTPD8, KIAA1958, PTENP1-AS, C9orf57, COQ4, LINC01241, SNORA30B, NAMA, MIR4478, GLE1, SPATA31D1, FRG1HP, AQP7P1, MIR3651, PGM5, ENTR1,
SUGT1P4-STRA6LP-CCDC180, LOC100272217, PAX5, PRRX2-AS1, OR1Q1, CACNA1B, LCN12, FRMPD1, GABBR2, MYORG, LINC02908, TMEM245, DOCK8, LOC100129034, PTPA, OR13C5, STRBP, LINC01509, DNAJB5, C8G, MIR4665, ST6GALNAC4, RFX3, SPTLC1, LOC101928786,
PTGDS, PGM5P3-AS1, CDKN2A-AS1, LOC102723709, MIR4479, TRIM14, CCDC183, ENG, ANKS6, MIR491, CCDC107, CCDC180, HABP4, IFNB1, B4GALT1, SHB, STPG3, SAPCD2, WNK2, LURAP1L-AS1, LOC101927069, CDK9, GDA, MIRLET7D, TMEM141,
NUTM2F, LINC02907, MIR4473, CDK20, ZCCHC7, USP20, LINC01239, RABEPK, SCAI, LOC101927450, GAS1RR, OR1J1, TOR2A, NUTM2G, LOC101928748, CDKN2A, TSTD2, LOC102724238, LOC103908605, AJM1, SETX, BICD2, RAB14, DAB2IP, ZNF658B,
MIR4667, SLC27A4, GARNL3, GPSM1, BAG1, ERP44, ABL1, TMEFF1, LOC100132077, TOMM5, TMEM246-AS1, LOC105376331, MSANTD3, MIRLET7A1, TBC1D13, LOC102724156, PLAA, NOTCH1, RANBP6, RABL6, MUSK, RASEF, DPM2, MIR548AW, PRPF4,
ABCA1, ZNF169, PHF19, XPA, LOC100128361, UBAP2, MIR1302-11, LINC01504, OR1L4, FAM225A, SPATA31A3, DBH, GNAQ, LOC101928195, DIPK1B, SSNA1, HAUS6, MIR126, TMEM203, TOR4A, CEP78, UBAC1, LOC100505588, IL33, ZNF510,
UAP1L1, GNA14, PSAT1, CARNMT1-AS1, SLC34A3, LOC403323, IFNA8, NMRK1, OR13C8, DYNC2I2, LINC01503, CLIC3, TMEM268, ANKRD20A4P, SPATA31G1, FAM120A, ORM1, PAPPA, MIR6722, GADD45G, FRG1JP, FBXO10, DNAJC25-GNG10, MIR600HG, FGF7P6,
C9orf40, MIR3960, WHRN, LOC101926948, IDNK, RNF183, ASPN, NUP214, TNFSF8, FANCG, RALGDS, IFNA5, SNORD24, STX17, BSPRY, MIR7114, TMEM8B, IFNA6, SIGMAR1, PIP5KL1, SIT1, ISCA1, LOC401557, CNTFR, PAPPA-AS1,
MIR873, MIR23B, MIR600, LINC01492, WASHC1, SVEP1, VCP, WDR5, LOC105376306, MIR7702, NAIF1, CRAT, PRRC2B, MIR1302-10, IFNA22P, ARRDC1-AS1, DCTN3, LOC101929331, REXO6P, LOC101927623, C9orf152, LAMC3, KANK1, NTNG2, CAMSAP1,
AOPEP, MRPL41, CKS2, SMU1, LOC100130548, TOR1A, KCNV2, ABO, LINC00963, MIR27B, C9orf163, GLIDR, STXBP1, ARID3C, CENPP, LOC286359, MRPL50, MIR4292, ROR2, LOC101928523, UBE2R2, FXN, DNAI1, UCK1, LINGO2,
ODF2, TTC39B, NRARP, NCS1, MIR6081, UBE2R2-AS1, MIR3910-1, CAVIN4, ZNF189, MAN1B1, OR13C9, LINC01506, MIR7-1, DOCK8-AS1, MIR1268A, MIR181A2HG, SPATA31A6, CCDC183-AS1, NDUFB6, ACTL7B, RAD23B, FAM27E3, ANAPC2, DIRAS2, FBP1,
OR1L6, NANS, DAPK1, INSL4, MIR147A, RALGPS1, IFNA16, OR1L8, DNAJC25, LOC101927827, LINC01410, SAXO1, PTRH1, RPL12, SMC2, GNA14-AS1, GRHPR, GOLM1, ANKRD18A, RUSC2, TZMP1, QRFP, AQP7P3, FOXD4L6, CARD19,
NR5A1, MRRF, CREB3, DNM1, TEK, CORO2A, RXRA, ABITRAM, MIR1302-8, CD274, GAS2L1P2, TXN, SLC71A2, LINC01502, ENDOG, GLDC, OR1J2, LOC101927847, OBP2B, MIR6877, MIR3154, TUBB4B, C9orf85, ZNF367, B4GALT1-AS1,
HINT2, NOL8, JAK2, SLC44A1, UBQLN1, GRIN1, MED27, TXNDC8, IFNA21, FUT7, TNFSF15, MIR3910-2, C9orf72, LINC-ADAIN, KIF24, MRPS2, ANKRD20A3P, BBLN, AMBP, ERMP1, SPOUT1, SNORD36B, PTGER4P2-CDK2AP2P2, TUSC1, GLIPR2,
MIR4290HG, AKNA, AK3, PSIP1, PTGES2-DT, FAM27B, OLFM1, LINC01501, LCN2, TRUB2, PHF2, SET, RORB, SLC25A51, NACC2, LRRC37A5P, CDC37L1-DT, NIPSNAP3B, ZNF483, FAM74A3, RBM18, LOC100288842, CARD9, LOC730098, OR1B1,
MIR4477B, MSMP, MIR31, PRSS3, SH3GL2, ANKRD18CP, FBXW5, BARX1, SLC2A6, LCNL1, REXO4, ZBTB34, FNBP1, PLGRKT, PPP1R26-AS1, DMAC1, ALDH1A1, GBGT1, FAM27E2, MIR602, LOC440896, LRRC26, AQP7, RLN2, TRAF1,
MIR4290, FKBP15, CARNMT1, SLC31A2, LOC728673, HNRNPK, GSN-AS1, ENHO, EHMT1, RMRP, PIGO, FAM138C, OR1N1, CCL21, LOC100499484, NDOR1, LOC100506422, CCDC171, ACER2, SNORD141B, LRSAM1, INIP, CCL19, PMPCA, PTGS1,
LINC02913, ADAMTSL1, TPD52L3, MIR181B2, LINC01235, SNAPC4, LOC101929748, RLN1, ERCC6L2-AS1, GXYLT1P3, PPP1R26, ALAD

Gene list: chr9
